microRNA set: netrin receptor binding (GO:1990890)
Species: Homo sapiens
Database: miEAA, GO Annotations indirect mature

microRNAs (7):
hsa-miR-16-5p, hsa-miR-340-5p, hsa-miR-505-3p, hsa-miR-92a-3p, hsa-miR-200c-3p, hsa-miR-30a-5p, hsa-miR-193b-3p
